cytoplasmic microtubule
Drosophila melanogaster, Gene Ontology annotations

Any microtubule in the cytoplasm of a cell.

Identifier: GO:0005881
Parent terms: is a microtubule; part of cytoplasm
Child terms with annotated genes: astral microtubule (9); axonemal microtubule (14); cortical microtubule (3)
Aspect: cellular component
Evidence codes: IBA biological aspect of ancestor; IDA direct assay; IMP mutant phenotype; ISS sequence or structural similarity

Genes annotated directly (10):
- Apc2 (Adenomatous polyposis coli 2): colocalizes with, IBA
- pod1 (pod1 coronin): colocalizes with, IDA PMID:12948445
- tau (tau): colocalizes with, IDA PMID:20193038
- pigs (pickled eggs): colocalizes with, IDA PMID:20150280
- klar (klarsicht): colocalizes with, IDA PMID:18820457
- alphaTub85E (alpha-Tubulin at 85E): located in, IMP PMID:9188100
- Tctp (Translationally controlled tumor protein): located in, ISS (existence overlaps mitotic cell cycle)
- Apc (APC-like): colocalizes with, IBA
- Kat60 (Katanin 60): located in, IDA PMID:25886649
- Eb1 (Eb1): colocalizes with, IDA PMID:15591130

Genes annotated directly: is active in, IBA (13):
CG32371 Mst27D CG5539 CG30177 CG18190 Dhc64C chb CG15306 ReepA CG32591 CG2955 CG11125 CG42399

Further genes annotated to more specific terms (25):
- alphaTub67C (alpha-Tubulin at 67C)
- alphaTub84B (alpha-Tubulin at 84B)
- btv (beethoven)
- Bug22 (Basal body up regulated gene 22)
- CG16984 (uncharacterized protein)
- CG17118 (uncharacterized protein)
- CG32086 (uncharacterized protein)
- CG33489 (uncharacterized protein)
- CG33490 (uncharacterized protein)
- CG34107 (uncharacterized protein)
- CG42699 (uncharacterized protein)
- CG7131 (uncharacterized protein)
- Dhc98D (Dynein heavy chain at 89D)
- Efhc1.1 (EF-hand domain containing 1.1)
- Efhc1.2 (EF-hand domain containing 1.2)
- Khc-73 (Kinesin heavy chain 73)
- kl-2 (male fertility factor kl2)
- Klp10A (Kinesin-like protein at 10A)
- Klp67A (Kinesin-like protein at 67A)
- nmdyn-D7 (nmdyn-D7)
- Sdb (SAXO downstream of blistered)
- shot (short stop)
- tacc (transforming acidic coiled-coil protein)
- Ttc30 (Tetratricopeptide repeat domain 30)
- tum (tumbleweed)
